cellular response to glucose stimulus
Danio rerio, Gene Ontology annotations

Any process that results in a change in state or activity of a cell (in terms of movement, secretion, enzyme production, gene expression, etc.) as a result of a glucose stimulus.

Identifier: GO:0071333
Parent terms: is a intracellular glucose homeostasis; is a response to glucose; is a cellular response to hexose stimulus
Child terms with annotated genes: insulin secretion involved in cellular response to glucose stimulus (3)
Aspect: biological process
Evidence codes: IEA electronic annotation; IMP mutant phenotype; ISS sequence or structural similarity

Genes annotated directly (3):
- cyp7a1 (cytochrome P450 family 7 subfamily A member 1): involved in, IEA
- slc39a14 (solute carrier family 39 member 14): involved in, ISS
- abcc8 (ATP binding cassette subfamily C member 8): acts upstream of or within, IMP PMID:36458573

Further genes annotated to more specific terms (3):
- ptprna (protein tyrosine phosphatase receptor type Na)
- ptprn2 (protein tyrosine phosphatase receptor type N2)
- ptprnb (protein tyrosine phosphatase receptor type Nb)
